N-acetyllactosaminide beta-1,6-N-acetylglucosaminyltransferase activity
Xenopus laevis, Gene Ontology annotations

Catalysis of the reaction: a beta-D-galactosyl-1,4-N-acetyl-beta-D-glucosaminyl derivative + UDP-N-acetyl-alpha-D-glucosamine = an N-acetyl-beta-D-glucosaminyl-1,6-beta-D-galactosyl-1,4-N-acetyl-beta-D-glucosaminyl derivative + UDP + H+.

Identifier: GO:0008109
Parent terms: is a acetylglucosaminyltransferase activity
Aspect: molecular function
Evidence codes: IEA electronic annotation

Genes annotated directly: enables, IEA (4):
- gcnt2.2.L (glucosaminyl (N-acetyl) transferase 2 (I blood group), gene 2 L homeolog)
- gcnt3.L (glucosaminyl (N-acetyl) transferase 3, mucin type L homeolog)
- XB990816.L
- XB990816.S (provisional ortholog of glucosaminyl (N-acetyl) transferase 3, mucin type S homeolog)
